Organism: Homo sapiens
Source: miEAA, miRTarBase mature

microRNAs (15):
hsa-miR-921, hsa-miR-190a-3p, hsa-miR-1909-5p, hsa-miR-5694, hsa-miR-92a-3p, hsa-miR-3161, hsa-miR-3174, hsa-miR-3606-5p, hsa-miR-93-3p, hsa-miR-484, hsa-miR-186-5p, hsa-miR-1250-3p, hsa-miR-599, hsa-miR-153-5p, hsa-miR-323a-3p

microRNA set: CBR1
